ductal luminal epithelia of prostatic urethra, urethra male
Homo sapiens, Human Reference Atlas ASCT+B tables

Located in: prostatic urethra
Organ: urethra male
References: DOI: 10.1002/path.5751

Gene markers (3):
- CXCL2 (C-X-C motif chemokine ligand 2)
- LTF (lactotransferrin)
- SLC26A4 (solute carrier family 26 member 4)
